Set: nuclear exosome (RNase complex) (GO:0000176)
Species: Caenorhabditis elegans
Database: WormEnrichr library Coexpression Predicted GO Cellular Component 2018
Set type: genes predicted for the term from their co-expression with genes already linked to it

Genes (12):
- rpb-3 (DNA-directed RNA polymerase RpoA/D/Rpb3-type domain-containing protein)
- psf-1 (putative DNA replication complex GINS protein PSF1)
- ssup-72 (RNA polymerase II subunit A C-terminal domain phosphatase ssup-72)
- W09C3.4 (putative DNA-directed RNA polymerase III subunit RPC6)
- ccnk-1 (Cyclin-like domain-containing protein)
- bud-31 (Protein BUD31 homolog)
- sut-6 (FHA domain-containing protein)
- pmlr-1 (FHA domain-containing protein)
- prp-18 (Pre-mRNA-splicing factor 18)
- psmd-9 (putative 26S proteasome non-ATPase regulatory subunit 9)
- psf-2 (putative DNA replication complex GINS protein PSF2)
- rpac-40 (DNA-directed RNA polymerases I and III subunit RPAC1)
